tigit
Homo sapiens, Harmonizome dataset GeneRIF Biological Term Annotations

T cell immunoreceptor with Ig and ITIM domains. This gene encodes a member of the PVR (poliovirus receptor) family of immunoglobin proteins. The product of this gene is expressed on several classes of T cells including follicular B helper T cells (TFH). The protein has been shown to bind PVR with high affinity; this binding is thought to assist interactions between TFH and dendritic cells to regulate T cell dependent B cell responses.[provided by RefSeq, Sep 2009] (NCBI Entrez Gene Database, 201633)

Set type: biological term
Association: gene-biological term associations from literature-supported statements describing functions of genes
Measurement: association by literature curation

Genes (6):
TIGIT, ARRB2, PVR, GRB2, NECTIN2, CD226
